Organism: Mus musculus
Source: miEAA, miRPathDB GO Biological process mature

microRNAs (5):
mmu-miR-206-3p, mmu-miR-463-3p, mmu-miR-378b, mmu-miR-1a-3p, mmu-miR-151-3p

microRNA set: insulin secretion
